cep170
Homo sapiens, Harmonizome dataset GeneRIF Biological Term Annotations

centrosomal protein 170kDa. The product of this gene is a component of the centrosome, a non-membraneous organelle that functions as the major microtubule-organizing center in animal cells. During interphase, the encoded protein localizes to the sub-distal appendages of mature centrioles, which are microtubule-based structures thought to help organize centrosomes. During mitosis, the protein associates with spindle microtubules near the centrosomes. The protein interacts with and is phosphorylated by polo-like kinase 1, and functions in maintaining microtubule organization and cell morphology. The human genome contains a putative transcribed pseudogene. Several alternatively spliced transcript variants of this gene have been found, but the full-length nature of some of these variants has not been determined. [provided by RefSeq, Jul 2008] (NCBI Entrez Gene Database, 9859)

Set type: biological term
Association: gene-biological term associations from literature-supported statements describing functions of genes
Measurement: association by literature curation

Genes (3):
CEP170, KIF2B, PLK1
